Organism: Homo sapiens
Source: MSigDB 2026.2.Hs, GO biological process

Members (13):
MAGED2, SGK1, SLC12A3, KCNQ1, WNK4, OXSR1, EDNRB, CLCNKB, STK39, EDN1, KLHL3, EDNRA, WNK3

Set: GOBP_RENAL_SODIUM_ION_TRANSPORT
renal sodium ion transport
Exact source: GO:0003096
